# NCIH82

Organism: Homo sapiens
Source: Harmonizome dataset CCLE Cell Line Gene Expression Profiles
Set type: cell line
Association: gene-cell line associations by differential expression of gene across cell lines
Measurement: gene expression by microarray

High expression (653):
PDC, ATOH7, IMPG2, PLA2G12B, CCDC141, SLC35F4, MYH6, ANKRD33, GNGT1, RP1, ARR3, DNMT3L, NXNL1, RFPL1, SLC22A8, AGL, MYH7, RBP3, PDE6C, GNRHR, DOCK8-AS1, GIP, ACTR10, TAF1B, CC2D2A,
LNP1, GNAT2, PTBP2, PALMD, ST8SIA1, XPO4, NR2F6, CCDC124, AP5M1, MRPS23, FASTKD1, SLC38A5, VXN, PITPNA, MAP3K19, EXOC5, AMER2, PELI2, SMIM13, PKIA, RABEPK, RTN1, ELP5, RD3, PRPH2,
SEPTIN12, MMD2, AIPL1, PDE6H, ISL2, GUCY2D, KCNA4, RPE65, SIX3, NEUROG1, SEMA6D, ZBBX, FSD1L, TNNC2, POLR2D, BLMH, CROCCP2, PDHA1, RNF217, METTL16, SSX2IP, NCBP2, DYRK4, SLC6A15, WDCP,
NALF2, TULP1, EEF2K, THRB, SCAPER, WRAP53, MAK, RCC1, SALL1, RS1, PPEF1, RP1L1, CABP5, RGS9BP, CRX, LHX4, PCAT4, RPGRIP1, CBLN1, EFS, MED25, CHAT, EYA2, PLAAT1, PNRC2,
ARL6, MIOS, CDK8, SCAMP1, PFAS, COA7, GPLD1, CATSPERT, MAT2A, EIF2B4, SLC1A2, NPAS1, DHX34, CHN2, PCARE, KIAA1755, SRL, NRG2, KCTD6, WASF3, SYP, PSPC1, LRFN1, CA4, EYA1,
BCCIP, RHBDL3, SLC5A5, NAA30, LOC100130502, TBC1D23, PLK1, HPCA, OTX2, CCL26, CACNB2, NDUFA9, C7orf33, FAM135B, FCF1, POU2F1, C12orf60, TRMT11, STX3, NDUFAB1, LMNTD1, OLIG2, ZBTB12, FAM124A, PYY2,
ABCA5, BCL2L2, PDCD2, IGF2BP1, MRPL37, NOL9, CAMKV, CDC42, VWA3B, NDRG3, C10orf95, GPR180, CACNA1F, FBXO25, CHRNA1, RRP15, ELOVL2, CNBP, EPHA8, RCVRN, GNB3, RXRG, CD207, STRAP, DLEU1,
ARL4D, HESX1, ACOT11, CTRL, IKZF5, NEDD4L, TSPAN9, POLR3K, RBBP9, ORMDL1, TMEM97, MGC2889, MTIF2, UGT3A1, LYRM4, ESRRG, CHAF1B, LINC00458, GPSM2, KRABD2, AANAT, SCN8A, SHISA6, SPP2, LINC02381,
EXOSC5, AARS2, ARHGAP19-SLIT1, BTRC, ARHGAP32, TMCC2, ADORA3, ZNF695, DAP3, GSG1, SLC29A4, PEX5L, LOC100128288, DACH2, PPP1R3E, PRSS58, PINX1, POLA1, APOBEC2, OLAH, CRB1, USH2A, CPLX3, TPH1, MIR17HG,
SWT1, NEFM, HNRNPR, TSR1, USP13, SNRPC, PPAT, RANGRF, SCO1, PFDN2, JMY, EIF4E2, CCT3, ITPRIPL1, DIPK2A, INSM2, OTX2-AS1, TMEM177, PDE6G, PHOX2B, LOC653739, FAM117B, CROCC, POLR3E, ARRB2,
ARHGEF9, ROCK1, GLYATL1, PPP4R4, MYH3, MRTO4, DDX55, GAP43, MRPL20, ABCB7, GNGT2, CD177, CNGA3, LIN28A, LAS1L, DDX49, IL17D, ANKRD65, SSBP3, UCK2, CMSS1, ADGRG7, TLX2, EIF2AK1, RABEP1,
PDE6A, TAFA4, GTF3C2, COA1, QTRT2, CSPG5, CDHR1, ELSPBP1, SMAD9, NUDT16, DNAJB8-AS1, DDX1, TTC3, RIOX2, GTPBP8, CNTNAP2, CDKAL1, SYN2, ADAMTS8, SHISA9, DOCK9, OR2L1P, HOXC4, NHLH1, VCF2,
NOL10, MSI1, CCDC177, SLC1A7, ADCY1, MCRS1, PTPN21, PLD6, FXR2, GTF3C3, PDHB, ATP1B2, NUP58, KALRN, SERGEF, RPF1, MYOD1, FBXO10, RBFOX1, DRD2, SLC5A11, SLC24A4, TSR2, USP2, SYT6,
BOLA3-DT, CNTNAP5, SYCP2L, ROBO2, DHDDS, RASL10B, COQ8A, NME1, NUDT15, FAM13A, NSG2, TGDS, ACVR2B, RND2, MACO1, RAB3GAP1, ARMC6, CITED1, MSI2, DLG4, ZFYVE9, ZDHHC22, ZNF691, RPL11, ACSL6,
GAR1, SPAG7, MRPL14, GABRA5, TTLL4, ECEL1, IGSF21, COP1, MTFR1, ACLY, PRMT1, SNHG3, ZNF609, GABRQ, RANBP2, PAGE1, NUP88, MTNAP1, OCEL1, GLUL, FOXN4, CADPS, SPSB4, TUBD1, KPNA3,
RMND1, KNSTRN, SRRT, SNRPD2, DVL2, MYC, MAB21L1, EGFLAM, HDDC2, RRP1B, SNIP1, UBE4B, AKAP6, CD101, TRMT10C, NLK, TSPAN18, LMOD1, PELP1, TPP2, ADCYAP1R1, DCT, HTR3A, ESD, TAL2,
RCOR2, INTS7, HIF3A, PCBP4, CYTH1, SSTR2, DIS3, MEIOB, LINC02078, FAIM, LDHB, TCP10L, ATP1A3, CYP27B1, GRIK3, SCML2, CCDC150, LIG3, LRCH1, IGSF11, PQBP1, PMF1, AURKB, SLC5A10, HOMEZ,
RGS16, TFAP2D, PLPPR5, GUCA1A, PPP1R21, USP3, GCK, JARID2, CHD7, NEUROD1, PRPF8, KATNB1, KLHDC8A, GUCA1C, PNO1, ADGRV1, CLEC4F, MRPS31, SNRPF, KCNH6, RALYL, SLC39A10, OSBP2, ARHGEF25, FAF1,
TIMM50, ARHGEF6, GTF3C1, COX11, LPGAT1, EIF2B3, ANKRD13B, NDFIP1, SKIDA1, RBM28, DCHS1, RIIAD1, C4orf54, RBP7, SVBP, ARHGAP36, DISP3, CNIH4, TOMM70, IL17B, PFDN6, OIP5, CLN6, TMEM11, BCS1L,
WBP11, SERPINF1, NSUN4, UTP11, CUL1, TLCD3B, C1QBP, NUDT4, TTC7B, MED9, VAT1L, SYT14, TMEM132E, GPRASP3, OTUD7A, SLC26A10P, MRM3, KIF4A, PAQR9, SLIT1, PIN4, MRPL42, FNDC5, GADD45GIP1, OPRK1,
TTN, TRAV16, CALN1, CECR2, XPO5, NPPC, SLC30A10, E2F3, POLR3D, PRIM1, SBNO1, HNRNPH3, PPP1R17, GTPBP3, MRPL47, MARCO, EDA, PDIA5, C15orf61, DNM1L, STAM, NUCLEOLIN, CA5BP1, GPRIN3, DDX52,
LHFPL3, SUGT1, AIRIM, FH, LOC100289092, PCGF1, WARS2, MED14, BTBD3, PAPLN, PBDC1, RFC3, TMEM120B, MCC, HES6, FHAD1, ERCC3, SLC17A7, TBC1D29P, TIMM8A, RAPGEF5, HOMER2, USPL1, SSC4D, ORC4,
UNC5B, ADIPOR1, ARHGAP20, SCN3B, GADD45G, DCC, MRI1, VMA21, PEMT, MARS2, NMT1, RAD23A, IFT56, C1QTNF4, HOXC5, CCNF, PAFAH1B1, PCNP, TMEM260, FBL, MIR7-3HG, ENAH, LPA, PAXBP1, NDUFS5,
FTSJ1, DHPS, SLC68A1, NEFH, HDGFL3, KIFC1, KPNA1, MED4, ARPP19, NPW, YAF2, ENOX1, DCTN5, FANCB, SLITRK5, NEFL, PWP2, ING5, GEMIN7, UBE2V2, ABCA4, KATNIP, GABPA, URB2, ZNF460,
FRMPD1, CHTOP, PRAME, RFC4, DACH1, SLC25A39, DNAJC7, KIAA1614, SLC29A1, NANP, KIRREL2, METTL8, FAM234B, TBCE, SKP2, PAPOLG, WDR3, RMND5A, C19orf53, GABRB1, TCHP, PRPH, RCBTB1, YWHAE, SNTG2,
SNHG4, ACP1, MRPL18, SSB, RTBDN, JAM2, GPM6B, UQCC2, PIAS1, PRSS21, NDUFB7, THRSP, UPF1, SUPT3H, GINS2, SPIN3, LYPLA1, KCNN1, SLC19A2, MAGOH, U2AF1, LRRC47, CACNA2D1, KCNB1, TOMM20,
ATAD3B, PRPS1, PCLAF

Low expression (433):
SIAH2, P2RX4, LOC100130331, CYB561A3, SFTPA2, KRTAP10-11, CHIT1, NFAT5, ODAM, IQGAP1, PSME1, CCDC7, USP46, RBKS, CCDC38, HAL, SMC1B, DANCR, INPP5A, TMEM219, TCERG1L, CAB39L, BPIFB2, LOC153684, SNX6,
ZFPM1, GJB4, PLEKHF1, ZNF554, TMCO2, R3HDM4, TTTY10, PTPN18, ITPKA, NADSYN1, PARP9, KRT16, HTR3C, ITIH2, GPR143, SLC15A1, TIGIT, DNM3OS, TAPBP, LOC100507156, SQSTM1, ESYT1, ERCC6L, CYFIP1, TRIM56,
ATP10B, BPIFA2, MAN2B2, AGRN, CREB3L3, SOX8, CHI3L2, SCGB1C1, FTH1, FER, PP2D1, MASP2, ANXA13, IBTK, SEPTIN4, FGF5, STX4, PROP1, GABRR3, UGT2B17, RSPO3, SCGB3A2, OR1G1, KRTAP7-1, CSN2,
SULT1B1, NFE2L2, ARHGAP1, FCRLA, LOC100505564, IRF9, C1orf116, GABRD, FAM161B, LRRC4B, IZUMO4, TSHZ1, COQ6, FBP1, FREY1, ZMIZ2, PLEKHA2, BNIPL, DOCK6, SLC25A48, EPOR, LOC645188, TAP2, FBXW4, LINC01588,
LOC648987, NLRP9, G6PC2, MDS2, HSF5, FRMD8, WFDC12, PTPRT, NUDT22, GOLGA1, CD209, RPS6KA4, ST7, SLC67A1, UBB, SETDB2, ERAP1, EBI3, TMEM140, CASC15, ATG2A, OLR1, SPATA33, WBP1L, MAS1L,
CHCHD5, NR0B2, APLP2, SEC14L2, HMG20B, LBP, ITGA9, KRTAP1-5, LPP, ATP6V0E1, SLC7A13, SP110, CFAP70, TRIP11, KRT33B, PHF24, MYLK4, FBXL8, DHRS4-AS1, BIRC2, HPR, MUCL1, DRAM1, CA5B, FNDC11,
TGOLN2, ZFP36L1, AHNAK, LINC00308, VDR, ITPRIP, FSHR, ZNF627, KRT36, LRP10, TRIM14, GPR62, HPS1, TESK1, ISG15, ACSM5, LOC286083, LINC00307, APBA3, SMR3B, WDR88, SPATA31G1, BBS9, NADK2, CD1B,
TIPE1, SUN2, ZC2HC1C, GP6, C8A, TRIOBP, SNTN, FHIP2A, ZIC5, IRF2, TAP1, TMEM87B, CLIP2, IFI44L, KIFC2, LHPP, LOC100507403, MICA, RNF31, PECAM1, RNF17, APOLD1, RNF215, FAM111A, GLYAT,
CASP7, GOLGA5, CDHR2, DPYS, TMPRSS11B, MAN2A2, LOC283194, ZCWPW1, ZNF763, FKBP15, KLC3, NUP210L, TMEM134, CACNB1, SLC12A7, CDKN1A, AAA1, CNN2, CASP12, UBE2DNL, OSGIN1, LOC100131496, OASL, CBX4, UTRN,
CCM2, CBY2, C3P1, KCTD11, PODNL1, DTWD2, ACSF2, WAS, APOD, ORAI3, OPN5, IGHV4-34, INPPL1, OR3A1, C16orf78, ACCS, CD3E, TICAM1, C20orf203, MS4A15, ACTN3, MGAT4B, LITAF, PRKAG2, ROPN1L,
FADD, PRDM14, OAS2, STIM1, RHBDF1, TMED10, ZFP36, ZNF557, HYLS1, GRAP, AGRP, PNPLA4, C1RL, ZIM2, DHRS1, SYT16, LOC100507562, RAD51B, IZUMO2, SLC38A10, PIK3CD, PLA2G15, TAPBPL, SH3BP5, EEIG1,
IDUA, SLC22A5, DYSF, OBP2A, TREX1, IDNK, SERPINB7, PHF11, BPIFA4P, LIPA, NHLRC4, HGSNAT, XGY2, LRRC73, KLF2, PFKFB1, MYD88, TNFRSF9, C22orf46P, BMP7, LOC100506047, FCAMR, KRTAP5-9, FAM149B1, C3orf49,
ZSCAN1, CSRP1, ACP6, OR2C1, TACR3, SMCO1, TYRO3P, KLK10, ZDHHC19, RFESD, MYL6, SERHL2, CTSZ, GBP6, CCDC148, LILRB2, PDE4DIP, IFIT5, PKLR, HLA-DRA, LOC93432, FAM149A, MBP, RBCK1, TEX26,
GMPR2, LOC728175, LOC283070, FLJ40288, GJB5, IL2RA, GARIN2, D21S2088E, CCSER2, B2M, MIR210HG, CFLAR, LDAH, DPPA2, DDB2, FBXO15, DNAJC4, PATE1, ADGRF5, MICALL2, CYGB, KCTD4, DUSP18, SACS-AS1, MTMR11,
MTX2, PMFBP1, MOSMO, IL2RB, KAZN, CLEC4GP1, DGCR2, C1QTNF1, NMI, ARSL, KCNQ1, LINC00028, TCIRG1, SHFL, SIRT7, SAMD4A, EFNA4, PARP14, LYPD6B, TMEM267, ZNF563, NPHS2, PPCS, TYSND1, BOD1L2,
STAT3, LOC100506526, MTUS2, LOC100127974, OR2C3, SPINK7, APOBEC3C, EXOC3, ANKRD13D, ZSWIM8, CCN5, RASAL1, CCT6B, HSPB3, RTP3, TMEM239, PRKCA, BAALC-AS2, NUTM1, PTRH1, DAP, GPR50, BBS12, DTX3L, WDR72,
LGALS13, KRTAP4-7, LOC100129935, TANGO2, ETV6, CLCA1, TRAPPC9, PEX13, SIAE, RIN3, JAK1, ELF1, NR1H2, DUSP6, NPC2, GABRG1, PRDX5, PAX1, IFIH1, PPP1R3B, EDEM1, LOC100131655, KLK13, PRKAR1A, SDC3,
SPATA42, WFDC10A, DEFB119, COL15A1, EFCAB14, AKIP1, TMCO4, KCND3
